HRH2/4 -> IL6/10 Production
Homo sapiens, Enrichr library Elsevier Pathway Collection

Set type: genes taking part in a curated pathway
Resource: http://www.transgene.ru/disease-pathways/

Genes (23):
BRAF RASGRF1 GABPB1 CREBBP MAP2K2 ITPR1 RAF1 IL16 GNAS EP300 HRH2 MAP2K1 PLCB1 IL10 MAPK3 MAPK1 GABPA RASGRP1 HRH4 CREB1 GNAI1 CD4 RAP1A
